Transcription factor: NEUROD2 (neuronal differentiation 2)
Species: Homo sapiens
Database: ChEA3 tissue library, urinary
Content: genes co-expressed with the factor in samples of this tissue

Co-expressed genes (300):
RP11-179A10.2, FGF23, RPSAP48, PRRG3, KCNJ2, RP11-324H7.1, GMFB, NPM1P40, KCNJ3, SLC60A2P1, NCALD, ZNF302, RP11-290O12.1, RPS6KA6, HMGB1P20, NEUROD1, LRRC69, RP11-38O23.4, RP5-928E24.4, SHOX, RP11-305B6.1, CTD-2062F14.2, PCDHGA10, RP11-154D6.2, LYPD4,
RGS16, MLLT3, TNFSF13B, ZC3H13, RPL21P10, RP5-994D16.11, RP11-354K4.1, RIC8B, BMPR1B, YWHAZP2, RP5-1106H14.1, HRC, HEPACAM, RTF1, NAP1L1P3, MED19, RP11-484L7.1, DCD, RP11-758N13.3, RP11-118F2.2, GGNBP2, CNNM2, XPA, DYNC2I1, RSF1,
RP11-956J14.2, RBP1, LCMT2, MAFF, RP11-261B23.2, ZNF454, IWS1, MFAP1, UPF3B, TCEA1P2, RHOXF2B, RBM25, ARHGAP19-SLIT1, NBPF14, RPL3P4, NBPF10, YTHDC1, ATAD3C, ABCF2P2, TCEAL5, SLC2A4, PLEKHA3, SLITRK4, TERF2IP, SCYL3,
DNAJC1, RP11-85L21.5, SIX3, ZNF830, ARID4B, TMTC3, IFT74, ESF1, RP11-467I20.3, MFAP1P1, RP3-445O10.1, RP9, TCEAL2, TAF3, CFDP1, ZNF663P, RP1-50A13.1, EFNA5, CCDC191, WBP4, NACA4P, FOXP1, RP11-24B13.2, RNF214, PBDC1,
PPIL4, UTP14C, SARNP, SINHCAFP2, RPL5P18, CWF19L2, UPF3A, DNAJC2, CIRSR, SYF2, ARGLU1, CCDC34, LEO1, KAT6B, PHF14, NEMF, RPS17P14, ARHGEF26, RP11-358L22.2, RNF168, PNN, RPS3AP29, MNS1, SELENOH, CWC27,
BEX1, RP11-449H3.3, ARID4A, RSBN1L, TOPORS, RPL21P18, HTATSF1P1, SLTM, CTC-479C5.11, ING3, TTF1, MPHOSPH8, LRRIQ1, CWC25, ARL13B, RP11-480O10.2, AC090602.2, GOLIM4, RP11-196G18.1, EMC4, TCEAL4, KMT5B, AC127391.3, CNTLN, ISY1,
SYT1, ZCRB1, ZNF326, RPLP0P2, NBPF20, ARL3, COA8, NBPF19, FLVCR1, PDCD7, NABP1, RP11-213G2.3, OR9Q1, LIN52, RP11-228M15.1, EGFL6, VN1R76P, CAMLG, SCAPER, SINHCAFP3, PHAX, HOXC9, SCAND1, AC000362.1, RP11-673C5.1,
CCDC112, DNAJC25, ZMYM5, UBXN4, EBAG9, EID1, CADM1, AC004019.10, TRIM60, DNMT3A, ZNF280B, TCEAL3, KIF3A, NEUROG1, NAA35, ADAM3B, RP11-113I24.1, CTC-487M23.8, DAAM1, RP11-3L10.3, RNF7, AC109638.1, RP11-445N18.3, RP6-43L17.1, BCL2L2-PABPN1,
ZC3H15, SMIM10L1, RPS27P22, APOBEC3D, RP1-272E8.1, B3GAT2, STMN2, UBXN1, RP11-20O24.4, PTN, CSPP1, SFSWAP, CCDC160, NOSIP, BORCS7, TGS1, ANKRD26, BRD3, RPGR, PRPF38B, EEF1A1P31, MPHOSPH10, BOD1L1, NLRP9P1, EPC1,
RPL5P3, GSPT2, SAMD15, LDLRAD2, HSPD1P9, HBD, DCX, BEND5, PCDH17, CCDC82, CPB1, FIP1L1, GAP43, POLR1C, SPCS2, CDK11A, CLTA, COL9A1, RP11-560B16.5, FAM161A, GDPGP1, HNRNPA1P40, RPL13, PDCL3, HMGN1P24,
REST, SRFBP1, LAMP5, CAMK2B, NUCB2, MTF2, RP11-213G2.5, CEP57, PLD5, KARS1P3, SEPTIN6, PAFAH1B3, DHX36, SEPTIN7, RBPJP7, CTCF, PHACTR1, PWWP2A, VN1R92P, HMGB1P5, ATRX, SNRNP35, ING2, CTD-2576F9.1, CTD-3236F5.1,
RP11-462B18.1, PPIG, MESD, RNF20, CXXC5, CDK11B, PDGFA, CEP63, CYP20A1, RPL7P19, OR51G2, HNRNPA1L3, SDAD1, RBM17, FNDC5, RBBP6, SVBP, RBM22, AC114755.2, PPP2R5E, ZC3H8, CCDC170, ZNF669, EIF1B, ERICH1
